Set: sdc1
Organism: Homo sapiens
Source: Harmonizome dataset GeneRIF Biological Term Annotations
Set type: biological term
Association: gene-biological term associations from literature-supported statements describing functions of genes
Measurement: association by literature curation
syndecan 1. The protein encoded by this gene is a transmembrane (type I) heparan sulfate proteoglycan and is a member of the syndecan proteoglycan family. The syndecans mediate cell binding, cell signaling, and cytoskeletal organization and syndecan receptors are required for internalization of the HIV-1 tat protein. The syndecan-1 protein functions as an integral membrane protein and participates in cell proliferation, cell migration and cell-matrix interactions via its receptor for extracellular matrix proteins. Altered syndecan-1 expression has been detected in several different tumor types. While several transcript variants may exist for this gene, the full-length natures of only two have been described to date. These two represent the major variants of this gene and encode the same protein. [provided by RefSeq, Jul 2008] (NCBI Entrez Gene Database, 6382)

Genes (17):
- ALOX15 (arachidonate 15-lipoxygenase)
- CSTA (cystatin A)
- DSP (desmoplakin)
- FGF2 (fibroblast growth factor 2)
- HPSE (heparanase)
- IGF1 (insulin like growth factor 1)
- IGF1R (insulin like growth factor 1 receptor)
- IGFBP7 (insulin like growth factor binding protein 7)
- ITGAV (integrin subunit alpha V)
- ITGB1 (integrin subunit beta 1)
- ITGB3 (integrin subunit beta 3)
- ITGB5 (integrin subunit beta 5)
- KDR (kinase insert domain receptor)
- LACRT (lacritin)
- MIR106B (microRNA 106b)
- SDC1 (syndecan 1)
- SDC4 (syndecan 4)
